Organism: Danio rerio
Source: Gene Ontology annotations
Aspect: biological process
Evidence codes: NAS non-traceable author statement

Genes annotated directly (2):
- sass6 (SAS-6 centriolar assembly protein): involved in, NAS PMID:17576815
- stil (STIL centriolar assembly protein): involved in, NAS PMID:17576815

Complexes and other annotated entities (1):
- CPAP-STIL complex: involved in, NAS PMID:17576815

GO term: positive regulation of mitotic spindle organization
Any process that activates or increases the frequency, rate or extent of mitotic spindle organization.
Identifier: GO:0110028
Parent terms: is a positive regulation of mitotic cell cycle; is a positive regulation of cytoskeleton organization; is a regulation of mitotic spindle organization; is a positive regulation of cell cycle process
Regulates: positively regulates mitotic spindle organization
